monoatomic ion transport
Xenopus laevis, Gene Ontology annotations

The directed movement of a monoatomic ion into, out of or within a cell, or between cells, by means of some agent such as a transporter or pore. Monatomic ions (also called simple ions) are ions consisting of exactly one atom.

Identifier: GO:0006811
Parent terms: is a transport
Child terms with annotated genes: monoatomic cation transport (394); monoatomic anion transport (50); monoatomic ion transmembrane transport (229)
Aspect: biological process
Further genes annotated only to more specific terms: 351
Evidence codes: IEA electronic annotation

Genes annotated directly: acts upstream of or within, IEA (173):
abcc4.L cacna1b.S cacna1c.S cacna1i.L cacna1s.S cat1.L cat2.S cftr.L cftr.S chrna1.2.L chrna1.L chrna1.S chrna2.L chrna2.S chrna4.L chrna4.S chrna7.L chrna7.S chrnb1.L chrnb2.S chrnb3.L chrnb3.S chrnd.L chrne.L chrng.L
cnga1.L cnga2.L cnga3.L fxyd1.L fxyd1.S fxyd2.S gabra2.L gabra2.S gabra5.L gabra5.S gabra6.S gabrb1.L gabrb2.L gabrb3.L gabrb3.S gabrg2.L gabrr2.L gabrr2.S glra2.L glra2.S glra3.L glra3.S glrb.L glrb.S gria1.L
gria1.S gria2.L gria3.L gria4.L grid2.S grik2.L grik2.S grik4.S grik5.S grik5l.L grik5l.S grin1.L grin1.S grin2a.L grin2a.S grin2b.L grin2b.S grin2c.L htr3a.L htr3b.L hvcn1.L hvcn1.S itpr1.L itpr1.S kcna1.L
kcna1.S kcna10.L kcna10.S kcna2.L kcna2.S kcna3.L kcna3.S kcna4.S kcna5.L kcna6.L kcna6.S kcna7.L kcna7.S kcnb1.S kcnb2.S kcnc1.S kcnc2.S kcnd1.S kcnd3.L kcnd3.S kcne1.L kcne2.L kcne3.S kcne4.S kcne5.L
kcnf1.L kcnf1.S kcng2.L kcng2.S kcng3.L kcng3.S kcng4.L kcng4.S kcnh3.L kcnh4.L kcnh5.L kcnh5.S kcnh6.S kcnma1.L kcnq1.L kcnq1.S kcnq2.L kcnq4.S kcns1.L kcns3.S kcnv1.L kcnv2.L nalcn.S p2rx1.L p2rx2.L
p2rx4.L p2rx5.L p2rx5.S p2rx7.L ryr1.L ryr3.L scn1a.S scn5a.L scn5a.S sfxn1.L sfxn2.S sfxn3.L sfxn4.L sfxn5.L slc12a1.L slc12a2.L slc12a2.S slc12a3l.S slc12a4.L slc12a4.S slc12a5.L slc12a5.S slc12a6.S slc12a8.L slc12a9.L
tmem266.L tpcn1.L tpcn2.L tpte2.L tpte2.S trpa1.L trpa1.S trpc5.L trpc5.S trpm3.L trpm3.S trpm8.L trpm8b.L trpv1.L trpv1.S trpv2.L trpv2.S trpv4.L trpv4.S trpv4l.2.L trpv5.L trpv6.L XB5799637.L
